SASH1
Homo sapiens, miEAA, NPInter mature

microRNAs (69):
hsa-miR-548f-3p, hsa-miR-218-1-3p, hsa-miR-367-3p, hsa-miR-320b, hsa-miR-381-3p, hsa-miR-573, hsa-miR-744-3p, hsa-miR-105-3p, hsa-miR-23b-3p, hsa-miR-16-1-3p, hsa-miR-4256, hsa-miR-665, hsa-miR-576-3p, hsa-miR-202-3p, hsa-miR-7-2-3p, hsa-miR-128-3p, hsa-miR-150-3p, hsa-miR-124-3p, hsa-miR-627-5p, hsa-miR-3190-5p, hsa-miR-199a-3p, hsa-miR-526b-3p, hsa-miR-885-3p, hsa-miR-3138, hsa-miR-23a-3p,
hsa-miR-33b-3p, hsa-miR-4429, hsa-miR-584-5p, hsa-miR-7-1-3p, hsa-miR-487a-3p, hsa-miR-214-3p, hsa-miR-24-1-5p, hsa-miR-485-3p, hsa-miR-195-3p, hsa-miR-548a-3p, hsa-miR-320d, hsa-miR-296-3p, hsa-miR-4274, hsa-miR-376c-3p, hsa-miR-320c, hsa-miR-216a-3p, hsa-miR-24-2-5p, hsa-miR-3183, hsa-miR-33a-3p, hsa-miR-10a-3p, hsa-miR-21-3p, hsa-miR-509-3-5p, hsa-miR-582-3p, hsa-miR-199b-3p, hsa-miR-3681-3p,
hsa-miR-1910-5p, hsa-miR-154-3p, hsa-miR-300, hsa-miR-548e-3p, hsa-miR-556-3p, hsa-miR-191-3p, hsa-miR-15b-3p, hsa-miR-888-3p, hsa-miR-2113, hsa-miR-509-3p, hsa-miR-373-3p, hsa-miR-2052, hsa-miR-632, hsa-miR-590-3p, hsa-miR-198, hsa-miR-616-3p, hsa-miR-1302, hsa-miR-346, hsa-miR-320a-3p
